Organism: Homo sapiens
Source: Harmonizome dataset COMPARTMENTS Text-mining Protein Localization Evidence Scores
Set type: cellular component
Association: protein-cellular component associations from automated text-mining of biomedical literature
Measurement: association by text-mining

Genes (28):
FAM91A1 DTNBP1 PI4K2A BLOC1S6 HPS3 MREG BLOC1S1 BLOC1S3 BLOC1S5 SNAPIN HPS1 PSMA4 HPS5 PSMD9 BLOC1S4 HPS4 RAB32 WASH7P WASH6P WASHC1 YKT6 MLPH TYRP1 ATP7A LAMP1
CNTLN RAB27A MYO5A

Gene set: bloc complex
Any of several protein complexes required for the biogenesis of specialized organelles of the endosomal-lysosomal system, such as melanosomes, platelet dense granules, and other related organelles; acronym for biogenesis of lysosomal-related organelles complex. (Gene Ontology, GO_0031082)
